Organism: Rattus norvegicus
Source: Reactome, Enrichment Map gene sets
Note: members projected from human orthologs

Genes (261):
Aaas, AC109542.1, Acin1, Alyref, Aqr, Bcas2, Bud13, Bud31, C3h9orf78, Cactin, Casc3, Ccdc12, Cdc40, Cdc5l, Cherp, Chtop, Clp1, Cpsf1, Cpsf2, Cpsf3, Cpsf4, Cpsf6, Cpsf7, Crnkl1, Cstf1,
Cstf2, Cstf2t, Cstf3, Ctnnbl1, Cwc15, Cwc22, Cwc25, Ddx23, Ddx39a, Ddx39b, Ddx41, Ddx42, Ddx46, Ddx5, Dhx15, Dhx35, Dhx38, Dhx8, Dhx9, Eftud2, Eif4a3, Eif4e, Fam32a, Fam50a, Fip1l1,
Fus, Fyttd1, Gle1, Gpatch1, Gtf2f1, Gtf2f2, Hnrnpa1, Hnrnpa2b1, Hnrnpc, Hnrnpd, Hnrnpf, Hnrnph1, Hnrnph2, Hnrnpk, Hnrnpl, Hnrnpr, Hnrnpr-ps2, Hnrnpu, Hspa8, Htatsf1, Ik, Isy1, Leng1, LOC100911361, LOC120098305,
Lsm2, Lsm3, Lsm4, Lsm5, Lsm6, Lsm7, Lsm8, Luc7l3, Magoh, Magohb, Mettl14, Mettl3, Mfap1al1, Mtrex, Ncbp1, Ncbp2, Ndc1, Nkap, Nsrp1, Nudt21, Nup107, Nup133, Nup153, Nup155, Nup160,
Nup188, Nup205, Nup210, Nup214, Nup35, Nup37, Nup42, Nup43, Nup50, Nup54, Nup58, Nup62, Nup85, Nup88, Nup93, Nup98, Nxf1, Nxf2, Nxf5, Nxf7, Nxt1, Pabpn1, Papola, Pcbp1, Pcbp2,
Pcf11, Pdcd7, Phf5a, Plrg1, Pnn, Poldip3, Polr2a, Polr2b, Polr2c, Polr2d, Polr2e, Polr2f, Polr2g, Polr2i, Polr2j, Pom121, Ppih, Ppil1, Ppil2, Ppil3, Ppil4, Ppwd1, Pqbp1, Prcc, Prkrip1,
Prpf18, Prpf19, Prpf3, Prpf31, Prpf38a, Prpf4, Prpf40a, Prpf4b, Prpf6, Prpf8, Ptbp1, Puf60, Rae1, Ranbp2, Rbm10, Rbm17, Rbm22, Rbm25, Rbm25l1, Rbm39, Rbm42, Rbm5, Rbm7, Rbm8a, Rbmx,
Rbmx2, Rnpc3, Rnps1, Sap18, Sarnp, Sart1, Sde2, Sec13, Sf1, Sf3a1, Sf3a2, Sf3a3, Sf3b1, Sf3b2, Sf3b3, Sf3b4, Sf3b5, Slbp, Slu7, Smndc1, Smu1, Snip1, Snrnp200, Snrnp25, Snrnp27,
Snrnp35, Snrnp40, Snrnp48, Snrnp70, Snrpa, Snrpa1, Snrpb, Snrpc, Snrpd1, Snrpd2, Snrpd3, Snrpe, Snrpf, Snrpg, Snrpn, Snu13, Snw1, Srrm1, Srrm2, Srrt, Srsf1, Srsf10, Srsf11, Srsf12, Srsf19,
Srsf2, Srsf3, Srsf5, Srsf7, Srsf9, Steep1, Sugp1, Syf2, Sympk, Tcerg1, Thoc2, Thoc3, Thoc5, Thoc6, Thoc7, Tpr, Tra2b, U2af1, U2af1l4, U2af2, U2surp, Ubl5, Upf3b, Usp39, Wbp11,
Wbp4, Wdr70, Wtap, Xab2, Ybx1, Yju2, Zcrb1, Zfp830, Zmat2, Zmat5, Zrsr2

Pathway: Processing of Capped Intron-Containing Pre-mRNA
Identifier: R-RNO-72203.1
